Set: PMC11294417__F10
Species: Homo sapiens
Database: Harmonizome dataset PFOCR Pathway Figure Associations 2024
Description: Schematic diagram for NEK2 functions during porcine embryonic development (Pathway Figure Optical Character Recognition, )
Study: PMC11294417
Link: https://pfocr.wikipathways.org/figures/PMC11294417__F10.html
Set type: pathway
Association: protein-pathway associations extracted from figures in published literature
Measurement: association by literature curation

Genes (16):
CHEK2, NEK2, CDK1, CHEK1, CDC25C, APC, LRP6, XRCC6, MRE11, CDK2, LRP5, CCNB1, BRCA1, CTNNB1, MYC, PRKDC
